protein K63-linked deubiquitination
Schizosaccharomyces pombe, Gene Ontology annotations

A protein deubiquitination process in which a K63-linked ubiquitin chain, i.e. a polymer of ubiquitin formed by linkages between lysine residues at position 63 of the ubiquitin monomers, is removed from a protein.

Identifier: GO:0070536
Parent terms: is a protein deubiquitination
Aspect: biological process
Evidence codes: IEA electronic annotation

Genes annotated directly (1):
- sst2 (AMSH-like ubiquitin-specific protease): involved in, IEA
